Organism: Mus musculus
Source: miEAA, GO Annotations indirect mature

microRNAs (30):
- mmu-miR-1188-5p
- mmu-miR-129-1-3p
- mmu-miR-129-2-3p
- mmu-miR-129-5p
- mmu-miR-149-5p
- mmu-miR-1896
- mmu-miR-26a-5p
- mmu-miR-28b
- mmu-miR-28c
- mmu-miR-3064-5p
- mmu-miR-3085-3p
- mmu-miR-30a-5p
- mmu-miR-30b-5p
- mmu-miR-30c-5p
- mmu-miR-30d-5p
- mmu-miR-30e-5p
- mmu-miR-3102-5p
- mmu-miR-3110-5p
- mmu-miR-3470b
- mmu-miR-362-5p
- mmu-miR-384-5p
- mmu-miR-425-5p
- mmu-miR-466d-5p
- mmu-miR-466i-5p
- mmu-miR-466k
- mmu-miR-466l-5p
- mmu-miR-5101
- mmu-miR-5125
- mmu-miR-5133
- mmu-miR-758-3p

microRNA set: protein import into mitochondrial matrix (GO:0030150)
